carnitine shuttle
Saccharomyces cerevisiae, YeastCyc, ConsensusPathDB

Genes (3):
- YAT1 (carnitine O-acetyltransferase YAT1)
- CAT2 (carnitine O-acetyltransferase CAT2)
- YAT2 (carnitine O-acetyltransferase YAT2)
